Organism: Mus musculus
Source: miEAA, GO Annotations indirect mature

microRNAs (39):
mmu-miR-1187, mmu-miR-1198-5p, mmu-miR-122-5p, mmu-miR-124-3p, mmu-miR-129-5p, mmu-miR-136-5p, mmu-miR-142a-3p, mmu-miR-181a-5p, mmu-miR-181b-5p, mmu-miR-181c-5p, mmu-miR-181d-5p, mmu-miR-19b-3p, mmu-miR-1a-3p, mmu-miR-206-3p, mmu-miR-30e-5p, mmu-miR-324-3p, mmu-miR-329-3p, mmu-miR-340-5p, mmu-miR-346-5p, mmu-miR-34a-5p, mmu-miR-362-3p, mmu-miR-377-3p, mmu-miR-466a-5p, mmu-miR-466d-5p, mmu-miR-466e-5p,
mmu-miR-466f-3p, mmu-miR-466i-3p, mmu-miR-466i-5p, mmu-miR-466k, mmu-miR-466l-5p, mmu-miR-466p-5p, mmu-miR-511-3p, mmu-miR-541-5p, mmu-miR-543-3p, mmu-miR-546, mmu-miR-690, mmu-miR-758-3p, mmu-miR-7b-5p, mmu-miR-9-5p

microRNA set: npBAF complex (GO:0071564)
